inferior colliculus development (GO:0061379)
Mus musculus, miEAA, GO Annotations indirect mature

microRNAs (1):
mmu-miR-124-3p
